Gene list: INO80
Organism: Homo sapiens
Source: Harmonizome dataset NURSA Protein-Protein Interactions
Set type: interacting protein
Association: protein-protein associations by co-occurrence of proteins in complexes recovered using IP-MS
Measurement: protein complex by immuno-precipitation followed by mass spectrometry
INO80 complex subunit. This gene encodes a subunit of the chromatin remodeling complex, which is classified into subfamilies depending on sequence features apart from the conserved ATPase domain. This protein is the catalytic ATPase subunit of the INO80 chromatin remodeling complex, which is characterized by a DNA-binding domain. This protein is proposed to bind DNA and be recruited by the YY1 transcription factor to activate certain genes. Alternative splicing results in multiple transcript variants. [provided by RefSeq, Aug 2013] (NCBI Entrez Gene Database, 54617)
Link: http://www.ncbi.nlm.nih.gov/gene/54617

Genes (2):
- INO80E (INO80 complex subunit E)
- ACTR5 (actin related protein 5)
